# Carey-Fineman-Ziter syndrome 1

Organism: Rattus norvegicus
Source: Alliance of Genome Resources disease annotations
Evidence codes: IEA electronic annotation

A Carey-Fineman-Ziter syndrome characterized by hypotonia, Moebius sequence (bilateral congenital facial palsy with impairment of ocular abduction), Pierre Robin complex (micrognathia, glossoptosis, and high-arched or cleft palate), delayed motor milestones, and failure to thrive that has material basis in homozygous or compound heterozygous mutation in the MYMK gene on chromosome 9q34.

Associated genes (1):
- Mymk (myomaker, myoblast fusion factor): implicated via orthology, IEA based on MYMK (Hsa)

Identifier: DOID:0061115
Synonyms: CFZS1
Parent terms: is a autosomal recessive disease; is a Carey-Fineman-Ziter syndrome
